Pangasianodon hypophthalmus: curated Gene Ontology annotations
Source: UniProt-GOA
Evidence codes: ISS sequence or structural similarity

hyperosmotic salinity response (biological process, GO:0042538)
- D0ENG4 (Growth hormone): involved in, ISS
- G9CGC4 (Growth hormone): involved in, ISS
- E2FGI0 (Growth hormone): involved in, ISS

response to L-arginine (biological process, GO:1903576)
- D0ENG4: involved in, ISS
- G9CGC4: involved in, ISS
- E2FGI0: involved in, ISS

response to peptide hormone (biological process, GO:0043434)
- D0ENG4: involved in, ISS
- G9CGC4: involved in, ISS
- E2FGI0: involved in, ISS

response to starvation (biological process, GO:0042594)
- D0ENG4: involved in, ISS
- G9CGC4: involved in, ISS
- E2FGI0: involved in, ISS

extracellular region (cellular component, GO:0005576)
- D0ENG4: located in, ISS
- G9CGC4: located in, ISS
- E2FGI0: located in, ISS
